LRRC8E (Homo sapiens): relations recorded in curated interaction databases

LRRC8E interacts with ARHGAP24 (BioGRID) [PMID 36168627]; ARL6IP6 (BioGRID) [PMID 33961781]; B4GALT4 (BioGRID) [PMID 33961781]; BAG5 (BioGRID) [PMID 33961781]; BPIFB1 (BioGRID) [PMID 33961781]; C3orf52 (BioGRID) [PMID 33961781]; CANX (BioGRID) [PMID 35271311]; CCDC47 (BioGRID) [PMID 35271311]; CHRNA4 (BioGRID) [PMID 33961781]; CLEC2D (BioGRID) [PMID 33961781]; CST1 (BioGRID) [PMID 33961781]; CST4 (BioGRID) [PMID 33961781]; CYP19A1 (BioGRID) [PMID 33961781]; DDHD2 (IntAct/BioGRID) [PMID 28514442, 33961781]; DLK2 (IntAct/BioGRID) [PMID 28514442, 33961781]; DMD (IntAct/BioGRID) [PMID 28514442, 33961781]; DUOXA2 (BioGRID) [PMID 33961781]; ESR2 (IntAct) [PMID 25604459]; EZH2 (BioGRID) [PMID 27634302]; FBXO7 (BioGRID) [PMID 27503909]; FCGR3B (IntAct/BioGRID) [PMID 26186194, 28514442, 33961781]; FPR2 (BioGRID) [PMID 33961781]; GP9 (BioGRID) [PMID 33961781]; GPR182 (BioGRID) [PMID 33961781]; GPSM2 (IntAct/BioGRID) [PMID 32296183].
LRRC8E interacts with HCST (BioGRID) [PMID 33961781]; HLA-C (BioGRID) [PMID 33961781]; HSPA1A (BioGRID) [PMID 33961781]; HSPA1B (BioGRID) [PMID 33961781]; HSPA2 (BioGRID) [PMID 33961781]; HSPA6 (BioGRID) [PMID 33961781]; HSPA7 (BioGRID) [PMID 33961781]; HSPA8 (BioGRID) [PMID 33961781]; HTR3A (IntAct/BioGRID) [PMID 28514442, 33961781]; ICAM2 (BioGRID) [PMID 33961781]; IMPDH1 (IntAct/BioGRID) [PMID 28514442, 33961781]; KCNA2 (BioGRID) [PMID 33961781]; KCNJ10 (BioGRID) [PMID 33961781]; KCNMB3 (BioGRID) [PMID 33961781]; LACRT (BioGRID) [PMID 33961781]; LCN1 (BioGRID) [PMID 33961781]; LGALS8 (IntAct/BioGRID) [PMID 26186194, 28514442, 33961781]; LNX2 (IntAct/BioGRID) [PMID 21516116, 29892012, 31515488]; LONP1 (BioGRID) [PMID 33961781]; LPAR1 (BioGRID) [PMID 33961781]; LRRC55 (BioGRID) [PMID 33961781]; LRRC8A (IntAct/DIP) [PMID 24790029]; LRRC8B (IntAct/BioGRID) [PMID 28514442, 33961781]; LTF (BioGRID) [PMID 33961781]; LYZ (BioGRID) [PMID 33961781].
LRRC8E interacts with MFSD4A (BioGRID) [PMID 33961781]; MOV10 (BioGRID) [PMID 22658674]; NKAIN1 (BioGRID) [PMID 33961781]; NMUR2 (IntAct/BioGRID) [PMID 28514442, 33961781]; NPEPPS (IntAct/BioGRID) [PMID 28514442, 33961781]; NUTM1 (BioGRID) [PMID 32296183]; NXF1 (BioGRID) [PMID 22658674]; OPRPN (BioGRID) [PMID 33961781]; OR10H1 (BioGRID) [PMID 33961781]; OR10H2 (BioGRID) [PMID 33961781]; OR4D6 (BioGRID) [PMID 33961781]; OR4N2 (BioGRID) [PMID 33961781]; P2RX4 (BioGRID) [PMID 33961781]; PGAM5 (IntAct/BioGRID) [PMID 30021884]; PIGH (BioGRID) [PMID 33961781]; PIGR (BioGRID) [PMID 33961781]; PPIA (BioGRID) [PMID 33961781]; PPIB (BioGRID) [PMID 33961781]; PPME1 (BioGRID) [PMID 26499835]; PRR4 (BioGRID) [PMID 33961781]; PSCA (BioGRID) [PMID 33961781]; PTGIR (IntAct/BioGRID) [PMID 28514442, 33961781]; RNF4 (BioGRID) [PMID 29180619]; RXFP1 (BioGRID) [PMID 33961781]; SAMD4B (IntAct/BioGRID) [PMID 32296183].
LRRC8E interacts with SCGB2A1 (BioGRID) [PMID 33961781]; SGCZ (BioGRID) [PMID 33961781]; SHPK (BioGRID) [PMID 33961781]; SIDT2 (BioGRID) [PMID 33961781]; SLC22A4 (BioGRID) [PMID 33961781]; SSTR1 (BioGRID) [PMID 33961781]; SUGT1 (IntAct/BioGRID) [PMID 25036637, 33961781]; TBC1D4 (IntAct/BioGRID) [PMID 28514442, 33961781]; TCP1 (BioGRID) [PMID 33961781]; TM2D3 (BioGRID) [PMID 33961781]; TMC6 (BioGRID) [PMID 33961781]; TMEM169 (BioGRID) [PMID 33961781]; TMPRSS11B (BioGRID) [PMID 33961781]; TOP3B (BioGRID) [PMID 35748872]; TRIM2 (IntAct/BioGRID) [PMID 21516116, 32296183, 33961781]; TRIM25 (BioGRID) [PMID 29117863]; TRIM3 (IntAct/BioGRID) [PMID 32296183]; TRMT6 (IntAct/BioGRID) [PMID 28514442, 33961781]; TSPAN15 (BioGRID) [PMID 33961781]; TTYH1 (BioGRID) [PMID 33961781]; TUSC2 (BioGRID) [PMID 33961781]; UPK2 (BioGRID) [PMID 33961781]; VIRMA (BioGRID) [PMID 29507755]; ZG16B (BioGRID) [PMID 33961781].
LRRC8E is in a complex with LRRC8A (CORUM) [PMID 26824658]; LRRC8B (CORUM) [PMID 26824658]; LRRC8C (CORUM) [PMID 26824658]; LRRC8D (CORUM) [PMID 26824658].